Organism: Mus musculus
Source: miEAA, NPInter mature

microRNAs (4):
- mmu-miR-138-1-3p
- mmu-miR-140-3p
- mmu-miR-500-3p
- mmu-miR-770-3p

microRNA set: Cdc23
